GO term: calcium ion binding
Species: Schizosaccharomyces pombe
Database: Gene Ontology annotations
Description: Binding to a calcium ion (Ca2+).
Identifier: GO:0005509
Parent terms: is a metal ion binding
Aspect: molecular function
Evidence codes: EXP inferred from experiment; IBA biological aspect of ancestor; IDA direct assay; IEA electronic annotation; ISM sequence model; ISO sequence orthology; ISS sequence or structural similarity; NAS non-traceable author statement

Genes annotated directly (15):
- cam1 (calmodulin): enables, IDA PMID:7657644; IEA; IBA
- cnx1 (calnexin Cnx1): enables, IDA PMID:7621821; IEA; IBA
- dss1 (proteasome regulatory particle lid subunit Dss1): enables, EXP (has input ChEBI:3312) PMID:34439840
- egt1 (ergothioneine biosynthesis protein Egt1): enables, ISS
- gpt1 (UDP-glucose--glycoprotein glucosyltransferase Gpt1): enables, IDA PMID:7982990
- lsg1 (Lsk1 complex gamma subunit lsg1): enables, NAS
- mdn1 (midasin): enables, ISM
- msy1 (MS ion channel protein 1): enables, NAS; IEA
- ncs1 (calcium-binding protein): enables, IDA PMID:14722091; IDA (part of calcium-mediated signaling) PMID:14722091; IDA PMID:21288895; IEA; 1 more
- npg1 (GTPase regulator): enables, ISM
- ntp1 (alpha,alpha-trehalase Ntp1): enables, IDA PMID:12943532; IEA
- pmc1 (P2 type calcium transporting P-type ATPase Pmc1): enables, ISM
- pmr1 (P-type calcium transport ATPase Pmr1): enables, ISO
- syj1 (inositol-1,4,5-trisphosphate 5-phosphatase 1): enables, IDA PMID:11348594
- tma19 (translationally-controlled tumor protein): enables, IBA

Genes annotated directly: enables, IEA (22):
aah1 aah2 aah3 cnb1 ede1 end3 fim1 gem1 irs4 mde5 meu7 mnl1 mns1 msy2 pan1 plc1 rlc1 SPOM_SPAC27E2.01 SPOM_SPBC215.01 SPOM_SPBC2G5.01 SPOM_SPCC11E10.09C ucp8

Genes annotated directly: enables, IEA; IBA (5):
- cam2 (myosin I light chain Cam2)
- cdc31 (centrin)
- SPOM_SPAC1687.14C (calcium-binding protein)
- SPOM_SPBP4H10.19C (calreticulin/calnexin-like protein)
- SPOM_SPCC613.03 (calcium ion binding protein)

Shown not to apply (1):
- cdc4 (myosin II light chain cdc4): enables, IDA PMID:11087750

Complexes and other annotated entities (1):
- Calcineurin complex: enables, NAS PMID:25081204
